GO term: pre-replicative complex assembly
Species: Saccharomyces cerevisiae S288C
Database: Gene Ontology annotations
Description: The aggregation, arrangement and bonding together of a set of components to form the pre-replicative complex, a protein-DNA complex that forms at the origin of replication during the initial step of DNA replication and allows the origin to become competent, or 'licensed', for replication.
Identifier: GO:0036388
Synonyms: pre-RC assembly
Parent terms: is a protein-DNA complex assembly; part of DNA-templated DNA replication
Child terms with annotated genes: pre-replicative complex assembly involved in cell cycle DNA replication (19)
Aspect: biological process
Evidence codes: IMP mutant phenotype

Genes annotated directly (1):
- ADK1 (adenylate kinase ADK1): involved in, IMP PMID:20659900

Further genes annotated to more specific terms (19):
MCM3 MCM7 ORC6 MCM2 TAH11 CDC6 MCM5 RIX1 ORC5 MCM4 ORC2 ORC1 NOC3 BMH2 MCM6 IPI3 IPI1 ORC4 ORC3
